# chemical compound accumulation: decreased (cystathionine)

Organism: Saccharomyces cerevisiae S288C
Source: Saccharomyces Genome Database phenotype annotations

Genes whose perturbation gives this phenotype (1):
- MET4 (Met4p): activation, classical genetics, methionine (10mM), markedly reduced content of cystathionine content at 24 hours in cells treated with 10 mM methionine PMID:42236438

Parent terms: is a chemical compound accumulation: decreased
